Phenotype: utilization of nitrogen source: absent (urea)
Species: Candida albicans SC5314
Database: Candida Genome Database phenotype annotations
Parent terms: is a utilization of nitrogen source: absent

Genes whose perturbation gives this phenotype (1):
- DUR1,2 (bifunctional urea carboxylase/allophanate hydrolase): null, homozygous diploid, classical genetics PMID:19188358
